Joubert syndrome 5
Danio rerio, Alliance of Genome Resources disease annotations

A Joubert syndrome that has material basis in mutation in the CEP290 gene on chromosome 12q21.

Identifier: DOID:0111000
Synonyms: JBTS5
Parent terms: is a Joubert syndrome; is a ocular motility disease; is a kidney disease; is a Muscle Hypotonia
Evidence codes: IEA electronic annotation

Associated genes (1):
- cep290 (centrosomal protein 290): implicated via orthology, IEA based on CEP290 (Hsa), Cep290 (Mmu)
